# Cept1

Organism: Mus musculus
Source: miEAA, NPInter mature

microRNAs (4):
mmu-miR-345-3p, mmu-miR-331-3p, mmu-miR-410-3p, mmu-miR-93-3p
